Organism: Homo sapiens
Source: Enrichr library lncHUB lncRNA Co-Expression
Set type: genes whose expression correlates most with the named gene across public RNA-seq samples
Resource: https://amp.pharm.mssm.edu/lnchub/

Genes (100):
- KLKB1 (kallikrein B1)
- GYS2 (glycogen synthase 2)
- LEAP2 (liver enriched antimicrobial peptide 2)
- DPYS (dihydropyrimidinase)
- F9 (coagulation factor IX)
- HPX (hemopexin)
- OTC (ornithine transcarbamylase)
- APOF (apolipoprotein F)
- HP (haptoglobin)
- SLC22A1 (solute carrier family 22 member 1)
- PLGLB1 (plasminogen like B1)
- CFHR1 (complement factor H related 1)
- SLC2A2 (solute carrier family 2 member 2)
- AGMO (alkylglycerol monooxygenase)
- ALB (albumin)
- F13B (coagulation factor XIII B chain)
- ACSM5 (acyl-CoA synthetase medium chain family member 5)
- MST1 (macrophage stimulating 1)
- SLC38A4 (solute carrier family 38 member 4)
- TFR2 (transferrin receptor 2)
- FTCD (formimidoyltransferase cyclodeaminase)
- F2 (coagulation factor II, thrombin)
- TDO2 (tryptophan 2,3-dioxygenase)
- ADH6 (alcohol dehydrogenase 6 (class V))
- APOC3 (apolipoprotein C3)
- UPB1 (beta-ureidopropionase 1)
- F12 (coagulation factor XII)
- PLGLB2 (plasminogen like B2)
- APOC4 (apolipoprotein C4)
- AQP9 (aquaporin 9)
- PROC (protein C, inactivator of coagulation factors Va and VIIIa)
- ITIH1 (inter-alpha-trypsin inhibitor heavy chain 1)
- ADH1A (alcohol dehydrogenase 1A (class I), alpha polypeptide)
- APOA5 (apolipoprotein A5)
- ABCB4 (ATP binding cassette subfamily B member 4)
- SERPINC1 (serpin family C member 1)
- CYP4A22 (cytochrome P450 family 4 subfamily A member 22)
- HAO1 (hydroxyacid oxidase 1)
- CFHR2 (complement factor H related 2)
- SERPINA10 (serpin family A member 10)
- ADH4 (alcohol dehydrogenase 4 (class II), pi polypeptide)
- CPN2 (carboxypeptidase N subunit 2)
- SERPINA4 (serpin family A member 4)
- PLG (plasminogen)
- PROZ (protein Z, vitamin K dependent plasma glycoprotein)
- MAT1A (methionine adenosyltransferase 1A)
- F11 (coagulation factor XI)
- RBP4 (retinol binding protein 4)
- ARG1 (arginase 1)
- SLC27A5 (solute carrier family 27 member 5)
- GBP7 (guanylate binding protein 7)
- ABCG8 (ATP binding cassette subfamily G member 8)
- CYP4F2 (cytochrome P450 family 4 subfamily F member 2)
- HJV (hemojuvelin BMP co-receptor)
- ASGR1 (asialoglycoprotein receptor 1)
- HSD17B6 (hydroxysteroid 17-beta dehydrogenase 6)
- CYP8B1 (cytochrome P450 family 8 subfamily B member 1)
- ITIH4 (inter-alpha-trypsin inhibitor heavy chain 4)
- SARDH (sarcosine dehydrogenase)
- PON1 (paraoxonase 1)
- GLYCTK (glycerate kinase)
- CCL16 (C-C motif chemokine ligand 16)
- UGT2B10 (UDP glucuronosyltransferase family 2 member B10)
- GCKR (glucokinase regulator)
- SERPINF2 (serpin family F member 2)
- CYP2C9 (cytochrome P450 family 2 subfamily C member 9)
- NR1I3 (nuclear receptor subfamily 1 group I member 3)
- ANG (angiogenin)
- C17orf100 (chromosome 17 open reading frame 100)
- ABCA6 (ATP binding cassette subfamily A member 6)
- CPB2 (carboxypeptidase B2)
- CYP2C8 (cytochrome P450 family 2 subfamily C member 8)
- A1BG (alpha-1-B glycoprotein)
- AKR1D1 (aldo-keto reductase family 1 member D1)
- MASP2 (MBL associated serine protease 2)
- HSD11B1 (hydroxysteroid 11-beta dehydrogenase 1)
- C6 (complement C6)
- ACOT12 (acyl-CoA thioesterase 12)
- RIDA (reactive intermediate imine deaminase A)
- C8B (complement C8 beta chain)
- C8A (complement C8 alpha chain)
- SLC10A1 (solute carrier family 10 member 1)
- SAA4 (serum amyloid A4, constitutive)
- HAAO (3-hydroxyanthranilate 3,4-dioxygenase)
- SERPIND1 (serpin family D member 1)
- CFHR4 (complement factor H related 4)
- TTPA (alpha tocopherol transfer protein)
- INSIG1 (insulin induced gene 1)
- HPR (haptoglobin-related protein)
- PIPOX (pipecolic acid and sarcosine oxidase)
- AGXT (alanine--glyoxylate aminotransferase)
- ANGPTL3 (angiopoietin like 3)
- ASPDH (aspartate dehydrogenase domain containing)
- LPA (lipoprotein(a))
- APCS (amyloid P component, serum)
- IL27 (interleukin 27)
- ABCC6 (ATP binding cassette subfamily C member 6)
- SLC13A5 (solute carrier family 13 member 5)
- RDH16 (retinol dehydrogenase 16)
- HORMAD2 (HORMA domain containing 2)

Gene list: LINC01554
